# ZNF517 (zinc finger protein 517)

Organism: Homo sapiens
Source: ChEA3 tissue library, brain
Content: genes co-expressed with the factor in samples of this tissue

Co-expressed genes (300):
UBR1, RP4-742C19.12, LRRC74A, NECTIN4, CABP4, SPCS2P3, RDH16, GPR150, RP11-34P13.15, RPN2, KLHL12, DMRTA2, EID3, MRPL45P1, CNOT9, RP11-266L9.1, COLEC11, TPR, ZNF99, CTD-3107M8.1, POGZ, TAS1R3, RP11-206L10.2, GSDMA, AC010287.1,
IL2RA, CTCFL, SMU1, LDHC, C1orf141, LINC02898, CLEC17A, DPYSL2, RP11-688D15.2, EIF4EP4, CATSPERB, RP4-800G7.1, SLC22A25, RSF1, GABRE, MAP1B, IGHVII-28-2, GSG1, SULT1C5P, ANKRD10, XKR5, INSL6, COX6B1P3, ACER1, LLNLR-285B5.1,
SCUBE3, EFCAB3, LILRA2, ARL17B, TAS2R42, ANKLE1, MUC21, RP11-63K6.1, NANOGP4, THRAP3, TRIM45, RCC2P7, CDK5RAP2, RP1-217P22.2, PARP15, TP53BP1, LEMD1, ZNF652, DUOX2, AKR1B1P1, FAM27E2, TAC4, NFAM1, FBXO45, GADL1,
TIPIN, CYP2C58P, SPMIP7, C4BPB, RP11-453N18.1, CKB, USP21, ADGRE2, FBXO48, RP11-385J1.3, AMD1P4, XBP1P1, RDH8, CIAPIN1, F2RL3, FCN1, DGKA, KRT18P61, PTPN7, GALR1, GDAP1, SHC4, TMEM236, QRICH1, SRSF6,
SLC30A2, AL645728.1, FCAR, HTN1, HRK, FYB2, SFTPB, DNAJB13, NREP, RP1-76C18.1, RP11-460G11.2, DAAM1, TUBA1A, CSNK1A1, RP11-153M7.3, PTGR3, HTRA4, GTF2IP7, C1orf56, SACK1F, TMC2, ZNF286A, TCF23, MAPK13, AKR1B15,
STRC, FAM182B, WDR64, ACSM2A, ZNF385C, RP11-673C5.1, PILRB, ANKRD44, ZNF969P, NPAP1, RP11-386I23.1, RP11-465B22.3, ADGRD1, ZNF532, CLLU1, CASP14, ZNF471, RP11-307A17.2, TNFRSF9, FOXN1, IQCF1, CCDC9, RAB2B, SKP1, INPP5B,
CEP95, MYOM3, UQCC1, SYNE3, STAG3L3, ERO1A, UBE2G1, TRAPPC12, LRRC37A14P, CPN2, TAF7, CREB5, RP11-132E11.4, ZNF490, LIX1, OGT, FAM157A, BLCAP, USP22, SLC34A2, AC013470.8, FGF17, APPBP2, RTL6, FBXW4,
AL049794.1, RP11-9L18.2, PATE4, GLYATL1P1, SCART1, AP5S1, TMPRSS12, RP11-568K15.1, KCNRG, TMEM154, DYNAP, NUP155, ANAPC15, FCSK, BNIP3L, DMBT1L1, ARID2, XDH, TIRAP, GIPR, AL365202.1, RP3-363L9.1, EYA3, RSPH10B, AC004824.1,
AC004824.2, PPP6R3, WDR19, AC008072.1, OLA1P3, ATAT1, ALPK1, ZDHHC8BP, SYNE2, RP11-294O2.1, MRPS17P1, ARHGAP15, CIROZ, HMGN2P7, METTL21EP, KIR3DX1, GLYATL1, TBC1D24, ARNT, RP11-161H23.10, MMS22L, CTD-3006G17.2, RP11-58E21.1, GFI1B, TNKS,
POGLUT1, PRRG4, PLIN5, CFAP221, LY9, PRKY, CTD-2554C21.2, GAREM2, EPHA10, SOX9, GCNT2, RPL34P33, CTRC, ELMO2P1, FOXG1, TRAPPC3L, MEI1, TUBB, PTBP2, CHP2, TRA2A, HYAL4, FAM197Y7, MRPS18AP1, HSD17B2,
ZNF286B, ADH4, RP11-739N20.3, SUCLG2P4, APELA, PON3, KCNE1, G6PC1, EMX1, BSND, TLCD2, PTGFRN, NIBAN3, RP11-749H20.3, CTD-2583A14.1, HNF4A, UVSSA, LDLRAD1, CTD-2138O14.1, MEIOC, DNAJB7, FAM227A, AC024560.3, CLEC4E, ZSCAN4,
CTD-2547L16.3, SRIP2, LDHAL6CP, SPDYE16, SPATA6L, ZC3H11D, DHX8, TENM4, SLC5A1, CFAP69, CCN5, ARGFXP2, RP5-1000K24.2, CES1P2, ZNF774, DCAF7, GRM6, TSLIG3C, PVRIG2P, GTSF1, ABC9-43961700F1.1, DHRS2, OGA, TMEM156, NCOA6
